negative regulation of toll-like receptor 5 signaling pathway
Rattus norvegicus, Gene Ontology annotations

Any process that stops, prevents, or reduces the frequency, rate, or extent of toll-like receptor 5 signaling pathway.

Identifier: GO:0034148
Synonyms: negative regulation of TLR5 signaling pathway; negative regulation of toll-like receptor 5 signalling pathway
Parent terms: is a negative regulation of immune system process; is a negative regulation of signal transduction; is a regulation of toll-like receptor 5 signaling pathway
Regulates: negatively regulates toll-like receptor 5 signaling pathway
Aspect: biological process
Evidence codes: IEA electronic annotation; ISO sequence orthology

Genes annotated directly (1):
- Tnfaip3 (TNF alpha induced protein 3): involved in, IEA; ISO
